Disease: autosomal recessive nonsyndromic deafness 7
Species: Xenopus laevis
Database: Alliance of Genome Resources disease annotations
Description: An autosomal recessive nonsyndromic deafness that is characterized by prelingual onset with severe to profound, stable hearing loss and has material basis in mutation in the TMC1 gene on chromosome 9q21.
Identifier: DOID:0110520
Synonyms: autosomal recessive deafness 11; autosomal recessive deafness 7; AUTOSOMAL RECESSIVE NONSYNDROMIC HEARING LOSS 7; DFNB11; DFNB7
Parent terms: is a autosomal recessive nonsyndromic deafness
Evidence codes: IEA electronic annotation

Associated genes (1):
- tmc1.L (transmembrane channel like 1 L homeolog): implicated via orthology, IEA based on TMC1 (Hsa)
